Organism: Dictyostelium discoideum
Source: Gene Ontology annotations
Aspect: molecular function
Evidence codes: IDA direct assay; ISS sequence or structural similarity

Genes annotated directly (1):
- nola4 (DKCLD domain-containing protein): enables, ISS

Shown not to apply (1):
- DDB_G0293918 (hypothetical protein): enables, IDA PMID:31237867

GO term: telomerase activity
Catalysis of the reaction: a 2'-deoxyribonucleoside 5'-triphosphate + DNA(n) = diphosphate + DNA(n+1) using an internal RNA template that encodes the telomeric repeat sequence.
Identifier: GO:0003720
Synonyms: telomerase RNA reverse transcriptase activity; telomerase, catalyst
Parent terms: is a RNA-directed DNA polymerase activity
